Transcription factor: ZNF347 (zinc finger protein 347)
Species: Homo sapiens
Database: ChEA3 tissue library, liver
Content: genes co-expressed with the factor in samples of this tissue

Co-expressed genes (300):
ZNF793, ZBTB8A, ZNF382, ZNF483, ZNF8, ZNF506, RP11-307A17.2, RPS6KA5, NANOG, DRAXIN, ZBTB8B, ZNF713, ZNF431, ZNF43, ZNF440, FAM227A, LRRC57, ORC4, IZUMO2, BCAS4, MRPS17P1, ZNF556, AC073065.3, SAG, ZNF766,
ZNF665, SMAD2, SLC9A4, RP11-124D2.7, ZNF554, MORN3, TBC1D8B, ZNF829, RASEF, KPNA5, NPFFR1, ZNF283, C4orf36, RP11-586D19.1, ZNF708, CTD-2192J16.17, ZNF101, ACOT11, CHST6, AGO3, SLC35E3, ELOCP33, RBM22P2, RP11-648O15.1, GSG1,
ATP1A4, MIPOL1, FAM241A, TERB1, C2orf81, CCDC122, ODF2L, CACNG8, ZNF26, OR7D2, AC110926.4, ASTN2, ATP9B, ADCY2, HELB, DAND5, PCDHA9, CDKL5, DISP2, CFAP251, NEDD4, ZNF99, TMEM236, PCDH11X, GK5,
SSBP2, SPC25, CTD-2245F17.3, ZNF91, RPAP2, ZNF426, WDPCP, HTN1, POTEKP, ZNF90, ZNF527, RP11-10O17.1, FSIP2, LINC02210, PCDHA4, KCNA7, TSPAN10, MCF2L2, ZBTB25, AC004813.1, ZNF726, RP11-229P13.2, ZNF383, TMEM182, TMEM212,
PDZD7, AC017081.1, AC017081.3, MGAT4C, KIR3DX1, ZNF492, LRRC74B, CYSLTR1, ZNF552, HCAR1, OPHN1, ACBD7, IHO1, RP11-153M7.3, EYS, ZNF681, HINFP, LA16C-431H6.6, ZSCAN30, CYP4F8, SFT2D2, ZNF844, GSTO2, AC009967.3, ZNF714,
PSPN, ZNF716, ATXN3, ZNF445, ZIM3, PXYLP1, RPS20P22, METTL2B, MYT1L, TMEM45A, HMGB1P39, ZNF843, NOPCHAP1, ZNF264, ZNF626, MAPKAPK5, MORC4, GRAMD4P3, ELAPOR1, ZNF891, RNF222, ZNF70, ASB3, ZNF430, SPICE1,
ASB18, ZNF519, SLC4A8, CTD-2521M24.4, FRK, KMT2C, ZNF791, RP11-111M22.2, PHC3, DLEU1, ZNF611, KLHL33, AC010886.2, RP11-2I17.1, LRRD1, RP11-169L17.3, SLC24A4, LRRTM4, SRGAP3, ZNF737, SULT1B1, P2RX5-TAX1BP3, HAP1, SHISA9, MBD5,
SANBR, RP5-1000K24.2, CACNA1D, KCNC4, GUSBP3, CFAP54, INTU, FTO, HNRNPA1P54, RP11-77H9.1, LDHAL6CP, AVL9, FBXL2, SENP7, KCNK6, CFAP97D1, SRGAP1, BLOC1S6, MTRFR, ZNF738, CSPG4P12, RNFT2, AL023806.1, ZNF701, MDM4,
SLC52A1, TCF23, PEAK1, ARID2, OLA1P3, POU5F1B, ZNF100, CRLF3, MRPL42, RP5-961K14.2, LCTL, UQCRHL, SCN3B, CCSER1, ZNF595, SLC60A2, AC074019.2, ZNF551, NOS1, SPDEF, SMG1P5, CHST12, ZNF321P, RIMS2, WTIP,
XKR4, SLC7A14, NEK5, KIAA1328, ADAMTSL3, MTCO1P25, ARID1B, TCEANC2, RPS6P20, PBX1, ZNF528, ZBTB3, RP11-124L9.2, AP006285.1, AP006285.2, RP1L1, ZNF154, ZNF814, ZNF808, RP11-483G21.3, SLC36A2, ZNF669, AC073333.1, ZFP82, PLEKHD1,
PARP15, AL354828.2, RP11-44D5.1, NIBAN3, RP11-270M14.1, RSPH3, TMEM68, ARSG, RP11-386I23.1, PCDHGA6, TET2, PABIR3, CCDC30, RP11-339B9.1, PCBD2, RP11-402K9.1, CTD-2554C21.2, WDR31, ZNF549, HNRNPA1P14, INPP4B, ZNF260, LRRC36, ZNF253, KLF8,
CEP135, RP4-701O16.5, EIF4E, EFCAB11, ARHGAP8, LCOR, GYG2P1, ZNF397, AL049794.1, YWHAQP5, NMNAT1, MED17, REXO1L1P, PPP5D1P, GAPDHP61, ZNF555, NOTO, XKR9, OPRD1, ZFP30, C8orf34, ZNF28, TRPM4, DNAL1, KAT6A
